Set: hsa-miR-4482
Species: Homo sapiens
Database: Harmonizome dataset TargetScan Predicted Nonconserved microRNA Targets
Link: http://www.targetscan.org/cgi-bin/targetscan/vert_70/targetscan.cgi?mirg=hsa-miR-4482
Set type: microRNA
Association: target gene-microRNA associations predicted using nonconserved miRNA seed sequences
Measurement: association by computational motif search

Genes (338):
CFAP210, VPS54, JAGN1, FCRL1, TAF7, CDHR1, ZNF280D, ZNG1C, ALG10B, ABHD17C, ITGA10, ZNG1A, ZNG1B, PEX3, ZNG1E, ZNG1F, LDAH, KRTAP3-2, LNPK, ANKRD34A, FAS, CACNG1, TASP1, TSEN2, KANSL1L,
GLYAT, PDLIM5, CLCA1, GOLGA6L9, SLC35F6, BPY2C, KLHL31, HAVCR1, MROH9, TYSND1, VANGL1, LIN28A, MFAP1, GRIN2A, ZNF41, ALG10, EML5, OSBP, DTL, CARD8, ZKSCAN8, RRN3, PIGB, SMARCE1, MRPL48,
HSPD1, BPY2, BPY2B, MRPL35, XRCC2, FLJ44635, SKA3, COMMD6, AKNA, ZNF70, CWC25, CREB5, FOXA3, ABCA6, POC1B-GALNT4, KBTBD8, ODF2L, GGT6, SSH2, CYB561D1, GALNT4, DBR1, TCHH, SETD6, GYPA,
R3HCC1L, GAD2, IL31RA, OXA1L, NOTCH2, TIMM8A, RIOX1, PCK1, VGLL2, PAFAH2, ERAS, PAQR3, NOL10, DMAC1, MCTP2, DIS3L, SLITRK2, FDX1, TMEM87A, SUPT16H, USF3, CASP14, RAB11FIP4, ARSD, GSG1,
USP47, MRPL14, INTS6, UCP3, SCARB2, TCF7, SPINT1, ZNF71, EPHX3, GFPT1, PRTG, WDR82, RAP2A, ANXA8, TMUB2, FBXO8, NOL11, BNIP3L, FAM227A, VIPAS39, ANXA8L1, TMEM92, VAV2, COX19, KCNS2,
UGT3A1, ZSCAN30, S100PBP, PCDHB10, SLC38A1, RHBG, CTAGE1, ABLIM2, NLRC5, DAZ2, TSNAX, MIP, CCDC50, CACUL1, DAZ1, PHF24, THUMPD3, DAZ4, CERS1, DAZ3, SCN1A, CHRM5, RBM14, KCNN4, TMEM128,
PSMC3IP, SP100, PLEKHB2, ELAVL1, SNX31, RAB31, CDH18, ZC3HAV1, LPAR2, CCNB1, PGGT1B, AMBN, NSF, SLC16A2, KLB, FAM111B, TRIB3, TMEM256, FILIP1L, POGZ, SERPINA7, KRABD3, CYP3A43, WHRN, TMEM186,
DCAF16, ALPK1, SLC37A1, FARSA, RHOG, CD3E, SLC60A2, CTDSPL, PITPNM3, ARHGEF38, FRAS1, CREB3L1, UBE2F, BTBD1, BCCIP, RNASEH1, GPM6B, C16orf90, MARCHF9, SFMBT1, OR13A1, DNAJB6, GPRIN3, SNED1, KRT37,
ABHD17B, ZNF35, NLE1, DDX4, PADI3, GPR65, ARHGAP20, NPC1, DNAJC14, ATL1, VPS13C, ADAM28, GOLPH3L, BRD9, SLC4A7, PHLDB2, NMRK2, FIRRM, DUT, RNF212, PBK, CYP2C18, OXGR1, GTF2F1, PYCR2,
RANBP6, RASGEF1A, VMA22, HRH1, PI4K2B, TMEM163, FAM169BP, ZNF451, CTSF, PDP2, TMBIM4, PSIP1, POLR1H, HEY1, RBM19, DNAJC25-GNG10, STAU2, CFAP70, TMEM144, GOLGA1, CRIPTO, C3orf38, SIAH2, DYRK2, SYT15,
SYAP1, DRAM2, QTRT2, ZNF667, GNG10, ORC4, PRICKLE1, STK10, VPS26C, SMARCA2, PTPRB, ZNF236, TEX22, ARPIN, PLAT, MYH14, FKRP, TRAK2, RAB1A, CDKN2B, HOMER1, NCOA7, ALS2CL, PCARE, ZKSCAN3,
R3HDML, PTGS1, TRRAP, HTR3A, PCDH10, KCTD16, ZNF680, CNOT7, GK5, GHR, GJB1, ITIH5, APOL6, ISM1, MYL6B, GJA9, ARID5A, ABCD3, KCNE5, CD44, ACVRL1, MIX23, PARD6G, OCLN, TBX18,
DHX33, GPR68, UBE2R2, BCR, SNX5, NALF1, ANKK1, MCC, ALG13, GRIP2, PPP2R1B, KCNAB1, CCM2L, RNF125, MRPL19, MRPL33, MRPS18A, FAM218A, HSD17B2, CHRNA3, DDX17, ATXN7L1, PPP1R3B, JMJD4, ILF2,
CFC1B, SERF1B, SERF1A, STMN1, SEC14L4, NSD2, LSM14A, DUSP14, GPCPD1, ZNF609, PNO1, CFC1, CMIP
